positive regulation of blood vessel endothelial cell migration
Caenorhabditis elegans, Gene Ontology annotations

Any process that activates or increases the frequency, rate or extent of the migration of the endothelial cells of blood vessels.

Identifier: GO:0043536
Synonyms: up regulation of blood vessel endothelial cell migration; up-regulation of blood vessel endothelial cell migration; upregulation of blood vessel endothelial cell migration
Parent terms: is a positive regulation of endothelial cell migration; is a regulation of blood vessel endothelial cell migration
Regulates: positively regulates blood vessel endothelial cell migration
Aspect: biological process
Evidence codes: IBA biological aspect of ancestor

Genes annotated directly (2):
- akt-1 (Serine/threonine-protein kinase akt-1): involved in, IBA
- akt-2 (Serine/threonine-protein kinase akt-2): involved in, IBA
